Gene list: GOMF_1_ALKYL_2_ACETYLGLYCEROPHOSPHOCHOLINE_ESTERASE_ACTIVITY
Species: Mus musculus
Database: MSigDB 2026.2.Mm, GO molecular function
Description: 1-alkyl-2-acetylglycerophosphocholine esterase activity
Exact source: GO:0003847

Members (9):
Pafah1b2, Pla2g6, Aspg, Abhd3, Pafah2, Pla2g7, Lcat, Pla2g10, Pafah1b3
